GO term: histone H4K12 acetyltransferase activity
Species: Xenopus laevis
Database: Gene Ontology annotations
Description: Catalysis of the reaction: acetyl-CoA + histone H4 L-lysine (position 12) = CoA + histone H4 N6-acetyl-L-lysine (position 12).
Identifier: GO:0043997
Synonyms: histone acetylase activity (H4-K12 specific); histone acetyltransferase activity (H4-K12 specific); histone H4-K12 acetyltransferase activity; histone lysine N-acetyltransferase activity (H4-K12 specific)
Parent terms: is a histone H4 acetyltransferase activity
Aspect: molecular function
Evidence codes: ISS sequence or structural similarity

Genes annotated directly (1):
- meaf6.S (MYST/Esa1-associated factor 6 S homeolog): contributes to, ISS
